GO term: glucose 1-dehydrogenase (NADP+) activity
Species: Canis lupus familiaris
Database: Gene Ontology annotations
Description: Catalysis of the reaction: D-glucose + NADP+ = D-glucono-1,5-lactone + NADPH.
Identifier: GO:0047935
Parent terms: is a glucose 1-dehydrogenase [NAD(P)+] activity
Aspect: molecular function
Evidence codes: IEA electronic annotation

Genes annotated directly (1):
- DHDH (dihydrodiol dehydrogenase): enables, IEA
